Organism: Sus scrofa
Source: Gene Ontology annotations
Aspect: cellular component
Evidence codes: IEA electronic annotation

Genes annotated directly (1):
- ATF3 (activating transcription factor 3): part of, IEA

GO term: CHOP-ATF3 complex
A heterodimeric protein complex that is composed of CHOP (C/EBP homology protein, GADD153) and ATF3 (activating transcription factor 3) subunits.
Identifier: GO:1990622
Synonyms: ATF3-CHOP complex; CHOP-ATF3 heterodimer; CHOP-ATF3 heterodimeric complex; GADD153-ATF3 complex
Parent terms: is a transcription regulator complex; is a nuclear protein-containing complex
